# HP_ABNORMAL_MUSCLE_FIBER_MORPHOLOGY

Organism: Homo sapiens
Source: MSigDB 2026.2.Hs, Human Phenotype Ontology

Abnormal muscle fiber morphology. Any abnormality of the skeletal muscle cell. Muscle fibers are subdivided into two types. Type I fibers are fatigue-resistant and rich in oxidative enzymes (they stain light with the myosin ATPase reaction), and type II fibers are fast-contracting, fatigue-prone, and rich in glycolytic enzymes (these fibers stain darkly). Normal muscle tissue has a random distribution of type I and type II fibers. [https://orcid.org/0000-0002-0736-9199, PMID:22938878]

Members (314):
AARS2, ABCD3, ACTA1, ACTN2, ADGRG6, ADSS1, AFG3L2, AGTPBP1, AHCY, AIFM1, ALDOA, ALG14, ALG2, ALPK3, ALS2, ANO5, ANXA11, APP, APTX, ASCC1, ATP13A2, ATP2A2, BAG3, BCS1L, BIN1,
CACNA1S, CAPN3, CARS2, CASQ1, CAV3, CAVIN1, CCDC174, CCDC78, CFL2, CHAT, CHCHD10, CHKB, CHRNA1, CHRNB1, CHRNE, CLCN6, CNBP, COL12A1, COL13A1, COL6A1, COL6A2, COL6A3, COLQ, COQ2, COQ5,
COQ7, COX11, COXFA4, CPT2, CRPPA, CRYAB, CTBP1, DAG1, DARS2, DES, DGUOK, DHX16, DMD, DNAJB6, DNM1L, DNM2, DPAGT1, DPM3, DST, DTNA, DYNC1H1, DYSF, EARS2, EMD, EMILIN1,
ERLIN1, FASTKD5, FBXL4, FDXR, FHL1, FKBP14, FKRP, FKTN, FLNC, FUS, FXR1, GABRA3, GARS1, GDAP1, GFER, GFPT1, GGPS1, GIPC1, GLI3, GMPPB, GNE, GOLGA2, GOSR2, GUK1, GYG1,
GYS1, HACD1, HEXB, HMGCR, HMGCS1, HNRNPA1, HNRNPA2B1, HNRNPDL, HNRNPK, HPDL, HSPB8, IFIH1, ISCU, ITGA7, JAG1, JAG2, JPH1, KBTBD13, KCNA1, KCNE3, KCNJ18, KIF5A, KLHL40, KLHL41, KY,
LAMA2, LAMB2, LAMP2, LARGE1, LDB3, LIG3, LMNA, LMOD2, LMOD3, LPIN1, LRIF1, LRP12, LRP4, LYRM4, MAP3K20, MATR3, MB, MEGF10, MFN2, MGME1, MICU1, MIEF2, MIPEP, MLIP, MPV17,
MSTO1, MT-ATP6, MT-ATP8, MT-CO1, MT-CO2, MT-CO3, MT-CYB, MT-ND1, MT-ND2, MT-ND3, MT-ND4, MT-ND5, MT-ND6, MT-RNR1, MT-TC, MT-TE, MT-TF, MT-TH, MT-TI, MT-TK, MT-TL1, MT-TL2, MT-TN, MT-TP, MT-TQ,
MT-TS1, MT-TS2, MT-TV, MT-TW, MTM1, MTMR14, MUSK, MYF6, MYH14, MYH2, MYH7, MYL1, MYL2, MYO18B, MYOT, MYPN, NARS2, NDUFB3, NDUFS4, NEB, NEFH, NEFL, NEK9, NOTCH2NLC, NUBPL,
OBSCN, OPA1, ORAI1, PABPN1, PACSIN3, PFKM, PGAM2, PHKA1, PLEC, PLIN4, PLOD1, PNPLA2, PNPT1, POLG, POLG2, POLRMT, POMGNT1, POMK, POMT1, POMT2, POPDC1, POPDC3, PPARG, PSEN1, PSEN2,
PUS1, PYROXD1, RCC1, REEP1, RFC4, RILPL1, RNASEH1, RRM1, RRM2B, RYR1, RYR3, SARS2, SCN4A, SCO2, SDHA, SELENON, SGCA, SGCB, SGCG, SIGMAR1, SIL1, SLC12A6, SLC25A12, SLC25A26, SLC25A32,
SLC25A4, SLC25A42, SLC5A6, SMN1, SMPX, SNUPN, SORD, SORL1, SPEG, SPG11, SPG7, SPTBN4, SPTLC1, SPTLC2, SQSTM1, STAC3, STIM1, SUCLG1, SYNE1, SYNE2, SYT2, TAMM41, TARDBP, TBCK, TCAP,
TEFM, THOC2, TIA1, TK2, TMEM43, TNNC2, TNNT1, TNPO3, TNXB, TOMM40, TOP3A, TOR1AIP1, TPM2, TPM3, TRAPPC11, TREM2, TRIM32, TRIM63, TRIP4, TRMT10C, TRMT2B, TRMU, TRPV4, TTN, TUBA4A,
TWNK, TYMP, UBA1, UBQLN2, UNC13A, UNC45B, UQCRQ, VCP, VMA21, VPS13A, VRK1, WSB2, YARS2, YME1L1

Exact source: HP:0004303
